Organism: Candida albicans SC5314
Source: Gene Ontology annotations
Aspect: biological process
Evidence codes: IBA biological aspect of ancestor

Genes annotated directly (1):
- PNP1 (purine-nucleoside phosphorylase): involved in, IBA

GO term: guanosine catabolic process
The chemical reactions and pathways resulting in the breakdown of guanine, guanine riboside, a nucleoside with a wide species distribution.
Identifier: GO:0046115
Synonyms: guanosine breakdown; guanosine catabolism; guanosine degradation
Parent terms: is a guanosine metabolic process; is a guanosine-containing compound catabolic process
